Organism: Rattus norvegicus
Source: Rat Genome Database disease ontology annotations
Evidence codes: ISO sequence orthology

Genes annotated directly (1):
- Pc (pyruvate carboxylase): ISO from ClinVar PMID:17576681

Disease: Leigh Necrotizing Encephalopathy due to Pyruvate Carboxylase Deficiency
Identifier: DOID:9004939
Synonyms: Leigh syndrome due to pyruvate carboxylase deficiency
Parent terms: is a pyruvate carboxylase deficiency disease; is a Leigh disease
